Organism: Rattus norvegicus
Source: Rat Genome Database disease ontology annotations
Evidence codes: ISO sequence orthology

Genes annotated directly (1):
- Stat5b (signal transducer and activator of transcription 5B): ISO from ClinVar PMID:25741868

Further genes annotated to more specific terms (1):
- Ercc6l2 (ERCC excision repair 6 like 2)

Disease: Growth Hormone Insensitivity with Immune Dysregulation
Identifier: DOID:9000309
Synonyms: growth hormone insensitivity syndrome with immune dysregulation
Parent terms: is a syndrome; is a immune system disease; is a Dwarfism
Child terms with annotated genes: growth hormone insensitivity syndrome with immune dysregulation 1 (2); growth hormone insensitivity syndrome with immune dysregulation 2 (1)
